Organism: Arabidopsis thaliana
Source: Gene Ontology annotations
Aspect: biological process
Evidence codes: IBA biological aspect of ancestor; IEA electronic annotation; IGI genetic interaction; IMP mutant phenotype; IPI physical interaction; NAS non-traceable author statement

Genes annotated directly (9):
- AT2G18940 (Tetratricopeptide repeat (TPR)-like superfamily protein): involved in, IBA
- CP29 (chloroplast RNA-binding protein 29): involved in, IPI with rbcL PMID:39879235
- ECT2 (evolutionarily conserved C-terminal region 2): involved in, IGI with ECT4, ECT2, ECT3 PMID:37122016; IEA
- ECT3 (evolutionarily conserved C-terminal region 3): involved in, IGI with ECT4, ECT2, ECT3 PMID:37122016; IEA
- ECT4 (evolutionarily conserved C-terminal region 4): involved in, IGI with ECT4, ECT2, ECT3 PMID:37122016; IEA
- MRL1 (Pentatricopeptide repeat (PPR) superfamily protein): acts upstream of or within, IMP PMID:20097872 | involved in, IBA
- PAB2 (poly(A) binding protein 2): involved in, IMP PMID:37122016
- UBA1A (RNA-binding (RRM/RBD/RNP motifs) family protein): acts upstream of or within, NAS PMID:12024044
- UBA2A (UBP1-associated protein 2A): acts upstream of or within, NAS PMID:12024044

Genes annotated directly: involved in, IEA (4):
- ECT8 (evolutionarily conserved C-terminal region 8)
- LARP1a (LA RNA-binding protein)
- ECT10 (evolutionarily conserved C-terminal region 10)
- ECT5 (evolutionarily conserved C-terminal region 5)

Further genes annotated to more specific terms (1):
- AT2G17975 (zinc finger (Ran-binding) family protein)

GO term: mRNA stabilization
Prevention of degradation of mRNA molecules. In the absence of compensating changes in other processes, the slowing of mRNA degradation can result in an overall increase in the population of active mRNA molecules.
Identifier: GO:0048255
Parent terms: is a regulation of mRNA stability; is a RNA stabilization; is a negative regulation of mRNA catabolic process
Child terms with annotated genes: 3'-UTR-mediated mRNA stabilization (1)
